Organism: Saccharomyces cerevisiae S288C
Source: Saccharomyces Genome Database phenotype annotations

Genes whose perturbation gives this phenotype (17):
- MCO10 (Mco10p): null, classical genetics, calcium dichloride (1M), significant reduction of growth relative to wt cells PMID:36882574
- MON1 (guanine nucleotide exchange factor MON1): null, classical genetics PMID:19700218
- GDT1 (putative ribosome biosynthesis protein GDT1): null, classical genetics PMID:23569283
- TOM5 (Tom5p): null, classical genetics, alkaline conditions, pH 7.5 | calcium dichloride (60mM), null mutant is hypersensitive to Ca2+ at pH 7.5 PMID:42045445
- PMC1 (calcium-transporting ATPase PMC1): null, classical genetics PMID:21698264; null, classical genetics PMID:23569283
- CCZ1 (Ccz1p): null, classical genetics PMID:19700218
- VPS4 (AAA family ATPase VPS4): null, classical genetics PMID:19700218
- TOM70 (protein channel TOM70): null, classical genetics, alkaline conditions, pH 7.5 | calcium dichloride (60mM), null mutant is hypersensitive to Ca2+ at pH 7.5 PMID:42045445
- PMR1 (Ca(2+)/Mn(2+)-transporting P-type ATPase PMR1): null, classical genetics PMID:15610534; null, classical genetics PMID:16143464; null, classical genetics PMID:23569283
- TIM18 (Tim18p): null, classical genetics, alkaline conditions, pH 7.5 | calcium dichloride (60mM), null mutant is hypersensitive to Ca2+ at pH 7.5 PMID:42045445
- SSD1 (mRNA-binding translational repressor SSD1): null, classical genetics PMID:8918228
- ATP19 (F1F0 ATP synthase subunit k): null, classical genetics, calcium dichloride (1M), significant reduction of growth relative to wt cells PMID:36882574
- PEP12 (SNAP receptor PEP12): null, classical genetics PMID:19700218
- ERV14 (cornichon family protein): null, classical genetics, calcium dichloride (800mM), increased sensitivity to treatment with 7mM ZnSo4 relative to wt PMID:42026727
- CRZ1 (DNA-binding transcription factor CRZ1): null, classical genetics PMID:9407036
- YPT7 (Rab family GTPase YPT7): null, classical genetics PMID:19700218
- TOM7 (Tom7p): null, classical genetics, alkaline conditions, pH 7.5 | calcium dichloride (60mM), null mutant is hypersensitive to Ca2+ at pH 7.5 PMID:42045445

Phenotype: resistance to chemicals: decreased (calcium(2+))
Parent terms: is a resistance to chemicals: decreased
